# cerebrooculofacioskeletal syndrome 4

Organism: Homo sapiens
Source: Rat Genome Database disease ontology annotations
Evidence codes: EXP inferred from experiment; IAGP association of genotype and phenotype

A cerebrooculofacioskeletal syndrome that has material basis in homozygous or compound heterozygous mutation in the ERCC1 gene on chromosome 19q13.

Genes annotated directly (1):
- ERCC1 (ERCC excision repair 1, endonuclease non-catalytic subunit): EXP from CTD; IAGP from ClinVar; IAGP from OMIM; 4 more

Identifier: DOID:0080914
Synonyms: COFS4; ERCC1-related condition; ERCC1-RELATED DISORDERS
Parent terms: is a cerebrooculofacioskeletal syndrome; is a arthrogryposis multiplex congenita; is a intellectual disability; is a cataract; is a Craniofacial Abnormalities
